Organism: Danio rerio
Source: Gene Ontology annotations
Aspect: biological process
Evidence codes: IBA biological aspect of ancestor

Genes annotated directly (1):
- apoc2 (apolipoprotein C2): involved in, IBA

GO term: high-density lipoprotein particle clearance
The process in which a high-density lipoprotein particle is removed from the blood via receptor-mediated endocytosis and its constituent parts degraded.
Identifier: GO:0034384
Synonyms: HDL clearance
Parent terms: is a plasma lipoprotein particle clearance
